sna (snail)
Drosophila melanogaster, ChIP-Atlas target genes

Method: ChIP-seq peaks within 1 kb of the transcription start site, averaged over public experiments; at most 1,000 genes are listed

Genes ranked by mean peak score (1000):
ben, ORY, CG6424, CG46315, halo, CG18132, Ip6k, esn, grn, NKAIN, CG12679, ovo, cnc, wb, CG18063, Ir68a, esg, homer, Liprin-alpha, Dll, lov, sas, ASPP, Zasp52, IFT46,
Nost, BobA, Muc26B, toc, Tlk, Rala, Gnpnat, Ste12DOR, Spt20, shot, CG31523, Cdk4, ci, blot, CG13713, Atx-1, CG15876, CG12581, fog, Acer, Galphai, Pino, Hr39, CG31626, Ptr,
rdgA, CG43255, CG12702, CG32452, ArfGAP3, raskol, CG8173, dve, c12.2, c12.1, Df31, tup, Sema2a, SPoCk, mip40, grh, Tab2, alt, CG7655, shn, ro, pyd, T48, mus312, mrva,
CG42307, pnr, drongo, Blimp-1, CG30089, Dfd, bard, plx, phtm, cad, Rab23, so, CREG, rdx, Ac78C, hid, RasGAP1, CG42340, CG3918, Egfr, hth, RpL7, Ripalpha, Con, CG12420,
E(spl)malpha-BFM, siz, CG32037, Trf4-1, Dscam1, ed, Rad60, EloA, mgl, CG18507, smash, sisA, hry, S, Ccdc85, kmr, wntD, SoxN, CG43131, CG32235, Akap200, Inx2, l(1)sc, B-H2, mRpL53,
BNIP3, CG33155, AGO1, sli, Jhbp2, dome, Ubqn, Pgant9, psq, Kap3, CG34348, Sox21b, MFS16, Crtc, CG43901, CG33170, CG33169, uif, tio, egr, RpL11, brwl, Svil, cyst, byn,
CG2201, CG4702, CG43711, fand, CG6191, CG45088, gt, CtBP, CG8031, CG11656, toy, Tsp42Ee, Tsp42Ed, SamDC, N, cic, ec, Tk, tld, nkd, CG15625, B4, E(spl)m4-BFM, RpL24-like, CG5276,
Lasp, CG43954, Abcd3, tei, spri, AstC, nht, Socs36E, CG17681, tun, CG8249, pbl, RpL22, CheB93b, CG43072, mld, CG13625, melt, bowl, CG11034, dunk, btsz, Pez, Cpr, CG46433,
CG42662, stan, Itpr, olf413, CG43163, phyl, CG14561, ck, CG8929, CG33679, Gp150, gprs, Alk, Gli, CG7271, bchs, LRP1, CG14757, Sema1b, ems, bocks, RhoU, Naxe, CG8312, gish,
Tom, term, Slu7, Pkc98E, shg, cpa, aqz, VepD, mira, Ppa, CG44838, CG3434, BTBD9, Atg8a, Adk3, sim, CG9837, trbl, vg, Tsp42Ea, CG9254, CG43394, CG42763, CG34224, CG30159,
CG13217, CG12617, Acp36DE, Tim17b2, Mhcl, Akt, Sgf29, RpL29, CG9775, COX7AL2, atl, Wsck, Mpcp2, CG43246, CG42446, CG17931, hh, hkb, PAN2, AIMP1, Set2, CG1998, Tollo, Polr2F, wake,
Girdin, CG6592, MnM, fax, danr, Rab2, Mob4, jbug, Fuca, Fbxl7, Cyp310a1, CG31637, CG11714, salm, Rho1, CG8414, C15, mRpS16, cg, CG31223, Adss, CG13384, ltl, ind, bnl,
ap, Ocho, Doc1, Doc3, mts, geko, dpr16, SmD3, Rack1, Oda, CG34266, CG34007, CG3649, pre-lola-G, lilli, NTPase, noc, Cdep, CG17721, Arfip, jing, Taf4, tou, trbd, lola,
dmt, SP1173, CG8519, CG2059, CG1677, Abl, yki, Gpat4, CG14492, wech, CG3548, CG13287, ATPsynF, wg, corn, Ptx1, Frl, CG18540, CG13484, mbc, Nup98-96, CG18269, CG14014, Vha55, Snx3,
CG1529, hyx, su(Hw), Polr2I, cindr, Tm1, kni, oc, Prosalpha2, Lrt, robo2, Hers, CG43051, Nhe2, Ero1L, CG46307, eIF4G2, dgo, Prosbeta5, CG33111, CG2082, CG11629, hang, Glut4EF, CG46467,
CG44836, CG11050, AnxB11, insv, Elba2, eRF3, SC35, zen, nuf, CrebB, CkIalpha, fl(2)d, Mes2, CG13339, sdt, cno, tna, trn, Usp10, CG11601, Dp, CycE, sick, RpL23A, CG16813,
wtrw, tutl, Stat92E, SNCF, CG14111, ITP, CG9171, wol, hb, Scgalpha, Ama, Ran, Diedel, CG2310, pico, Nup205, Cyfip, Fkbp39, smg, CG5087, pk, CG8281, prage, numb, mub,
Tpst, CG46311, CG13454, pzg, CG12974, hoip, Pka-C1, gem, HmgZ, CG46319, vig, nrm, jvl, eff, CG2924, Mip, lig, E(spl)m7-HLH, CG17977, Rpp20, RpS28a, Mnn1, Mgat2, Der-1, COX6B,
CG33932, CG18809, CG13428, CG13427, Axn, trh, arr, Vsx2, Snx27, Rab10, PhKgamma, Hph, CG17068, dod, Dhc62B, SteXh:CG42398, RpLP0-like, 14-3-3zeta, ph-p, CG45218, mys, fs(1)h, eIF2A, CG12054, Vamp7,
Sxl, Sting, CG17746, ttk, TER94, MED19, Lk6, CG7430, mael, Tsp86D, SelR, ppk29, nerfin-1, eyg, eEF5, Pten, CG10098, Alh, CG13894, tud, tsh, unk, jumu, inv, Uch-L5,
RNASEK, Mdr49, Jarid2, kri, S6k, RpL34b, CG8132, tal-AA, tal-3A, tal-2A, tal-1A, sob, Tnks, RASSF8, Brd, PAPLA1, fy, emb, bru3, Pits, Ltn1, CG9300, dmpd, Iswi, CG33672,
Mvk, Sirt1, DnaJ-H, rib, upSET, skd, Ythdc1, Pdss2, Nprl3, CG12010, hrg, pros, roq, Lgr1, Lar, CG46244, Atg8b, Arp2, spi, RpL41, NaCP60E, Vti1b, Vha100-2, Usp2, CheA56a,
CG30122, Ufd1, NaPi-III, trx, pod1, disco-r, dikar, cib, apt, Cyp1, Cad74A, CG12986, C3G, Cerk, nero, CG1910, Spec2, RpL13A, Dph4, wnd, THADA, loaf, twi, dom, Rop,
Ras64B, CG30394, bib, eIF2Bepsilon, Ocrl, tara, simj, unc-4, link, l(2)34Fd, dachs, D, Sfmbt, Rab14, Oatp30B, Nadk1a, CG5439, CG43925, slam, CG42249, zpg, sta, sll, inc, fkh, esc,
Tret1-1, Rexo5, Imp, CG6106, CG4892, CG44153, Ste:CG33247, Ste:CG33243, Ste:CG33239, Ste:CG33237, Ste:CG33236, CG14506, kuz, gcm, Mabi, l(2)05287, CG9257, SCCRO, Dis3, CG7739, Rrp5, lbe, CG5953, dpn, Sar1,
MESR3, Ubc6, Nelf-A, Dab, CG3337, Pka-C3, GXIVsPLA2, rno, msl-1, mri, gogo, TfAP-2, CG31279, CG10336, nAChRbeta3, Spp, wisp, Manf, CG32982, CG14879, Taf1, Csp, CG15480, CG11523, corto,
GstD11, CG10035, Atox1, nop5, comm2, Psc, ebd2, Glo1, retn, fwd, stwl, sigmar, l(2)dtl, CG3919, CG2162, gpp, east, RpS4, Pdk1, Dmtn, DEF8, CG43249, CG13043, CG10939, prod,
Ndfip, Krn, Eaf, RpS20, CG17271, wcy, l(3)05822, beat-IIIc, Su(z)2, Rubicon, RpS16, Hml, Dlc90F, CG4949, CG4294, CG2004, CG1785, CG11085, Baldspot, Men-b, CG6051, CG42336, CG13921, CG13465, sbb,
Pde8, fus, eas, SCAP, PIP5K59B, Klp98A, His4:CG33909, His4:CG33905, His4:CG33903, His4:CG33901, His4:CG33889, His4:CG33887, His4:CG33885, His4:CG33883, His4:CG31611, His3:CG33866, His3:CG33863, His3:CG33860, His3:CG33857, His3:CG33854, His3:CG33851, His3:CG33848, His3:CG33845, His3:CG33842, His3:CG33839,
His3:CG33836, His3:CG33833, His3:CG33830, His3:CG33827, His3:CG33824, His3:CG33821, His3:CG33818, His3:CG33815, His3:CG33812, His3:CG33809, His3:CG33806, His3:CG33803, His3:CG31613, CG3764, CG3529, Letm1, DPCoAC, CG5180, CG31522, l(3)neo38, Sin3A, CG2182, Amph, x16, stumps,
pnut, sca, eIF3g1, bmm, bel, CG15696, yellow-e3, sowah, crc, Vsx1, Su(var)2-HP2, Sec61beta, Mondo, Indy, CG14891, CG14411, CG14408, Acbp5, png, plu, ft, RpS18, PCNA, CG8908, Rab26,
CG5194, Tfb5, SelT, Rtnl1, CG31917, Hsc70-4, dbr, Ten-a, RhoGAP19D, Nhe3, Fer2LCH, Fer1HCH, FAM21, Cad99C, CG5888, CG30411, CG1812, CG11180, CG10479, Cpsf160, CG9281, CG15601, Asx, kay, CG2519,
srl, Vps24, Suv3, Nek2, HnRNP-K, Fib, CG3085, Six4, Shrm, msl-2, bol, SK, ND-PDSW, Mco1, Dhpr, CG17574, CG14478, Pgk, hng3, ctrip, Uba1, MFS14, CdGAPr, CG10466, mthl1,
SNRPG, CG2100, CG1236, ptc, Sms, INPP5E, Fsn, ogre, ocm, bou, bin3, ac, InR, H15, AGO3, velo, RpL24, Sbds, CG16957, tinc, TP53INP, CG31253, CG31131, CG15019, CG14427,
Alg1, aos, SoYb, Ndf, CG31875, chn, Rm62, Rh5, CG14937, woc, eIF3a, CG1074, out, lab, Prx6c, Osi17, NetA, Mcr, Doc2, CG8160, CG44001, CG44000, CG43693, CG33995, CG31650,
Unc-115a, chk, Nf1, CG45092, mldr, eEF1alpha1, Sirt2, Rpt4, Mau2, ERp60, CG4360, pnt, Trl, CG42507, Optix, pdm2, ey, Tsp47F, Rbfox1, CG4293, CG2017, Inx3, CG2915, CG9799, E(spl)m2-BFM,
CG3638, px, exex, Srp54k, Smurf, Gen, Dr, CG31038, CG30105, CG18259, CG11362, Diap1, wuho, tll, klhl10, Top3beta, Sox102F, Hsp83, CG6153, CG4627, CG14965, CCT4, AQP, Polr1D, bnk,
RpL30, Prat, CheA84a, neur, lace, Ugt316A1, Sfxn2, CG17672, vvl, mid, cact, VhaPPA1-1, TRAM, OdsH, Nedd4, Dd, Chd1, CG4278, CG3847, aus, CG1486, CG10365, Bem46, MFS9, Echs1,
Corin, CG1598, aop, yps, SREBP, Gyc76C, CG42637, fdl, aux, CG31516, lectin-22C, Su(dx), ATPsynC, shakB, knon, glec, for, dac, beat-Ia, arm, H, Eip75B, Drat, Calx, CG9801,
Nasp, CG11122, kis, SsRbeta, Pgm1, twin, isoQC, cav, Pc, Bicra, UQCR-Q, nan, msn, lap, RpL8, Gug, CG6983, CG5346, CG43799, CG3635, CG10055, Mef2, KP78b, KP78a
